# positive regulation of NK T cell proliferation

Organism: Rattus norvegicus
Source: Gene Ontology annotations
Aspect: biological process
Evidence codes: IEA electronic annotation; ISO sequence orthology

Any process that activates or increases the frequency, rate or extent of natural killer T cell proliferation.

Genes annotated directly (2):
- Il12b (interleukin 12B): involved in, IEA; ISO
- Il23a (interleukin 23 subunit alpha): involved in, IEA; ISO

Genes annotated directly: involved in, ISO (5):
- Il12rb1 (interleukin 12 receptor subunit beta 1)
- Il12rb2 (interleukin 12 receptor subunit beta 2)
- Il12a (interleukin 12A)
- Rasal3 (RAS protein activator like 3)
- Il18 (interleukin 18)

Identifier: GO:0051142
Synonyms: positive regulation of natural killer T cell proliferation; positive regulation of natural T cell proliferation; positive regulation of NK T lymphocyte proliferation; positive regulation of NK T-cell proliferation; positive regulation of NK T-lymphocyte proliferation; positive regulation of NKT cell proliferation
Parent terms: is a positive regulation of alpha-beta T cell proliferation; is a positive regulation of NK T cell activation; is a regulation of NK T cell proliferation
Regulates: positively regulates NK T cell proliferation
